Organism: Homo sapiens
Source: Orphanet rare diseases and associated genes

Associated genes (2):
- NSMCE2 (NSE2 SUMO ligase component of SMC5/6 complex): disease-causing germline mutation(s) (loss of function), PMID:25105364
- XRCC4 (X-ray repair cross complementing 4): disease-causing germline mutation(s), PMID:25728776

Disease: Microcephalic primordial dwarfism-insulin resistance syndrome
A rare genetic disease characterized by severe pre- and postnatal growth failure with short stature and microcephaly, facial dysmorphism (including a small jaw and prominent midface), severe insulin resistance, fatty liver, and hypertriglyceridemia developing in childhood, and primary gonadal failure. Mild global learning difficulties and acanthosis nigricans have also been reported.
Identifier: ORPHA:436182
Parent terms: is a Microcephalic primordial dwarfism; is a Rare insulin-resistance syndrome; is a Rare genetic premature ovarian failure; is a Rare non-acquired premature ovarian failure
